# negative regulation of apoptotic process in bone marrow cell

Organism: Sus scrofa
Source: Gene Ontology annotations
Aspect: biological process
Evidence codes: IEA electronic annotation

Any process that stops, prevents, or reduces the frequency, rate or extent of the occurrence or rate of cell death by apoptotic process in the bone marrow.

Genes annotated directly (1):
- LEF1 (lymphoid enhancer binding factor 1): involved in, IEA

Identifier: GO:0071866
Synonyms: down regulation of apoptosis in bone marrow; down-regulation of apoptosis in bone marrow; downregulation of apoptosis in bone marrow; negative regulation of apoptotic process in bone marrow; negative regulation of bone marrow cell apoptosis; negative regulation of bone marrow cell programmed cell death by apoptosis
Parent terms: is a negative regulation of apoptotic process; is a regulation of apoptotic process in bone marrow cell
Regulates: negatively regulates apoptotic process in bone marrow cell
